GO term: regulation of diacylglycerol biosynthetic process
Species: Sus scrofa
Database: Gene Ontology annotations
Description: Any process that modulates the frequency, rate or extent of diacylglycerol biosynthetic process.
Identifier: GO:1900480
Synonyms: regulation of diacylglycerol anabolism; regulation of diacylglycerol biosynthesis; regulation of diacylglycerol formation; regulation of diacylglycerol synthesis
Parent terms: is a regulation of lipid biosynthetic process
Regulates: regulates diacylglycerol biosynthetic process
Aspect: biological process
Evidence codes: IEA electronic annotation

Genes annotated directly (1):
- AVIL (advillin): involved in, IEA
